Organism: Homo sapiens
Source: Probes & Drugs

Targets (11):
- ALDH1A1 (aldehyde dehydrogenase 1 family member A1): biochemical pActivity 4.57
- ANO1 (anoctamin 1): inhibitor
- CLCN1 (chloride voltage-gated channel 1): blocker
- CYP1A2 (cytochrome P450 family 1 subfamily A member 2): biochemical pActivity 6.7
- CYP2C19 (cytochrome P450 family 2 subfamily C member 19): biochemical pActivity 4.6
- GLA (galactosidase alpha): biochemical pActivity 4.3
- HPGD (15-hydroxyprostaglandin dehydrogenase): biochemical pActivity 4.47
- HSD17B10 (hydroxysteroid 17-beta dehydrogenase 10): biochemical pActivity 4.6
- KDM4E (lysine demethylase 4E): biochemical pActivity 4.53
- KMT2A (lysine methyltransferase 2A): biochemical pActivity 4.45
- MEN1 (menin 1): biochemical pActivity 4.45

Compound: ANTHRACENE-9-CARBOXYLIC ACID
